Organism: Mus musculus
Source: miEAA, KEGG mature

microRNAs (127):
mmu-miR-15a-5p, mmu-miR-409-3p, mmu-miR-19b-3p, mmu-miR-574-5p, mmu-miR-883b-5p, mmu-miR-1264-3p, mmu-miR-664-3p, mmu-miR-292a-5p, mmu-miR-667-3p, mmu-miR-129-1-3p, mmu-miR-344-3p, mmu-miR-344c-3p, mmu-miR-382-5p, mmu-miR-471-3p, mmu-miR-466o-3p, mmu-miR-5101, mmu-miR-3110-5p, mmu-miR-302d-3p, mmu-miR-509-5p, mmu-miR-3097-3p, mmu-miR-758-3p, mmu-let-7b-5p, mmu-let-7e-5p, mmu-miR-150-5p, mmu-miR-10a-5p,
mmu-miR-706, mmu-miR-291b-5p, mmu-miR-125b-5p, mmu-miR-181a-5p, mmu-miR-3074-5p, mmu-miR-30e-5p, mmu-miR-376b-3p, mmu-miR-742-3p, mmu-miR-124-3p, mmu-miR-665-3p, mmu-miR-195a-5p, mmu-miR-103-3p, mmu-miR-466f-3p, mmu-miR-1927, mmu-let-7d-5p, mmu-miR-450b-3p, mmu-miR-98-5p, mmu-miR-880-3p, mmu-miR-717, mmu-miR-129-5p, mmu-miR-302b-3p, mmu-miR-3103-3p, mmu-miR-425-5p, mmu-miR-804, mmu-miR-590-3p,
mmu-miR-3112-5p, mmu-miR-470-5p, mmu-miR-335-3p, mmu-miR-107-3p, mmu-miR-5125, mmu-miR-669b-5p, mmu-miR-3473c, mmu-miR-497a-5p, mmu-let-7f-5p, mmu-miR-105, mmu-miR-3100-5p, mmu-miR-488-3p, mmu-miR-741-3p, mmu-miR-3098-3p, mmu-let-7g-5p, mmu-let-7a-5p, mmu-miR-26a-5p, mmu-miR-687, mmu-miR-101b-3p, mmu-miR-125a-5p, mmu-miR-3089-5p, mmu-miR-339-5p, mmu-miR-295-3p, mmu-miR-3063-3p, mmu-miR-126a-5p,
mmu-miR-3068-5p, mmu-miR-1907, mmu-miR-15b-5p, mmu-miR-1224-5p, mmu-miR-1961, mmu-miR-466i-3p, mmu-miR-202-3p, mmu-miR-302a-3p, mmu-miR-136-5p, mmu-miR-9-5p, mmu-miR-149-5p, mmu-miR-291a-5p, mmu-miR-329-3p, mmu-miR-190a-5p, mmu-miR-5127, mmu-miR-297a-5p, mmu-miR-182-5p, mmu-miR-340-5p, mmu-miR-3470b, mmu-miR-294-3p, mmu-miR-322-5p, mmu-miR-301b-3p, mmu-miR-324-3p, mmu-let-7i-5p, mmu-miR-223-3p,
mmu-miR-101a-3p, mmu-miR-466m-3p, mmu-miR-17-5p, mmu-miR-1298-5p, mmu-miR-10b-5p, mmu-miR-7b-5p, mmu-let-7c-5p, mmu-miR-16-5p, mmu-miR-362-5p, mmu-miR-1906, mmu-miR-3473d, mmu-miR-129-2-3p, mmu-miR-34b-5p, mmu-miR-188-5p, mmu-miR-96-5p, mmu-miR-291a-3p, mmu-miR-362-3p, mmu-miR-544-5p, mmu-miR-155-5p, mmu-miR-1199-5p, mmu-miR-451a, mmu-miR-377-3p, mmu-miR-139-5p, mmu-miR-683, mmu-miR-432,
mmu-miR-290a-5p, mmu-miR-674-5p

microRNA set: mRNA surveillance pathway
